2-Methoxyestrone (HMDB00010)
Homo sapiens, Enrichr library HMDB Metabolites

Set type: enzymes and proteins linked to a metabolite
Resource: http://www.hmdb.ca/downloads

Genes (19):
- COMT (catechol-O-methyltransferase)
- SHBG (sex hormone binding globulin)
- UGT1A1 (UDP glucuronosyltransferase family 1 member A1)
- UGT1A10 (UDP glucuronosyltransferase family 1 member A10)
- UGT1A3 (UDP glucuronosyltransferase family 1 member A3)
- UGT1A4 (UDP glucuronosyltransferase family 1 member A4)
- UGT1A5 (UDP glucuronosyltransferase family 1 member A5)
- UGT1A6 (UDP glucuronosyltransferase family 1 member A6)
- UGT1A7 (UDP glucuronosyltransferase family 1 member A7)
- UGT1A8 (UDP glucuronosyltransferase family 1 member A8)
- UGT1A9 (UDP glucuronosyltransferase family 1 member A9)
- UGT2A1 (UDP glucuronosyltransferase family 2 member A1 complex locus)
- UGT2A3 (UDP glucuronosyltransferase family 2 member A3)
- UGT2B10 (UDP glucuronosyltransferase family 2 member B10)
- UGT2B11 (UDP glucuronosyltransferase family 2 member B11)
- UGT2B15 (UDP glucuronosyltransferase family 2 member B15)
- UGT2B17 (UDP glucuronosyltransferase family 2 member B17)
- UGT2B28 (UDP glucuronosyltransferase family 2 member B28)
- UGT2B4 (UDP glucuronosyltransferase family 2 member B4)
